vascular endothelium
Homo sapiens, TISSUES (Jensen lab), knowledge channel; confidence from 1 to 5

The innermost lining of a blood vessel.

Identifier: BTO:0001853
Parent terms: is a endothelium
Child terms with annotated genes: aorta endothelium (31); vascular endothelial cell (62)
Aspect: BrendaTissueOBO

Genes annotated directly: confidence 4, UniProtKB-RC (92):
- RIPK1 (receptor interacting serine/threonine kinase 1)
- DGKE (diacylglycerol kinase epsilon)
- SELE (selectin E)
- RANBP1 (RAN binding protein 1)
- TSC2 (TSC complex subunit 2)
- PLTP (phospholipid transfer protein)
- SCARF1 (scavenger receptor class F member 1)
- HERPUD1 (homocysteine inducible ER protein with ubiquitin like domain 1)
- SAMD9 (sterile alpha motif domain containing 9)
- APBB2 (amyloid beta precursor protein binding family B member 2)
- CCN2 (cellular communication network factor 2)
- MCAM (melanoma cell adhesion molecule)
- CFLAR (CASP8 and FADD like apoptosis regulator)
- DNAJB6 (DnaJ heat shock protein family (Hsp40) member B6)
- PHLDB2 (pleckstrin homology like domain family B member 2)
- CLCN5 (Cl-/H+ antiporter 5)
- FIBP (FGF1 intracellular binding protein)
- OTOGL (otogelin like)
- RPL5 (ribosomal protein L5)
- JAG1 (jagged canonical Notch ligand 1)
- ANGPT2 (angiopoietin 2)
- SKIL (SKI like proto-oncogene)
- TXNDC17 (thioredoxin domain containing 17)
- TRPV4 (transient receptor potential cation channel subfamily V member 4)
- NOTCH1 (notch receptor 1)
- ARNT (aryl hydrocarbon receptor nuclear translocator)
- ARL1 (ARF like GTPase 1)
- ACE (angiotensin I converting enzyme)
- ZNF419 (zinc finger protein 419)
- SMAD7 (SMAD family member 7)
- GNPDA2 (glucosamine-6-phosphate deaminase 2)
- ECE1 (endothelin converting enzyme 1)
- EMCN (endomucin)
- SECISBP2L (SECIS binding protein 2 like)
- POLI (DNA polymerase iota)
- CLCN3 (Cl-/H+ antiporter 3)
- STYX (serine/threonine/tyrosine interacting protein)
- NDST1 (N-deacetylase and N-sulfotransferase 1)
- CDCA8 (cell division cycle associated 8)
- DNAJC13 (DnaJ heat shock protein family (Hsp40) member C13)
- TNFRSF25 (TNF receptor superfamily member 25)
- CHST1 (carbohydrate sulfotransferase 1)
- VCAM1 (vascular cell adhesion molecule 1)
- FKBP5 (FKBP prolyl isomerase 5)
- TCERG1 (transcription elongation regulator 1)
- CLCN2 (chloride voltage-gated channel 2)
- FLNB (filamin B)
- RPA1 (replication protein A1)
- CLCN6 (Cl-/H+ antiporter 6)
- NDRG1 (N-myc downstream regulated 1)
- ZNF580 (zinc finger protein 580)
- CDC5L (cell division cycle 5 like)
- CCL23 (C-C motif chemokine ligand 23)
- MYLK (myosin light chain kinase)
- ABI1 (abl interactor 1)
- ANTXR2 (ANTXR cell adhesion molecule 2)
- BMAL2 (basic helix-loop-helix ARNT like 2)
- RORA (RAR related orphan receptor A)
- ADD2 (adducin 2)
- FADD (Fas associated via death domain)
- POGLUT2 (protein O-glucosyltransferase 2)
- PDE4D (phosphodiesterase 4D)
- RIPK3 (receptor interacting serine/threonine kinase 3)
- FBN2 (fibrillin 2)
- MED6 (mediator complex subunit 6)
- ECSCR (endothelial cell surface expressed chemotaxis and apoptosis regulator)
- NDOR1 (NADPH dependent diflavin oxidoreductase 1)
- PDSS1 (decaprenyl diphosphate synthase subunit 1)
- ANGPTL4 (angiopoietin like 4)
- AKAP12 (A-kinase anchoring protein 12)
- S1PR1 (sphingosine-1-phosphate receptor 1)
- IFITM3 (interferon induced transmembrane protein 3)
- ZRANB1 (zinc finger RANBP2-type containing 1)
- KCNIP2 (potassium voltage-gated channel interacting protein 2)
- ARL4A (ARF like GTPase 4A)
- AEBP1 (AE binding protein 1)
- PLOD2 (procollagen-lysine,2-oxoglutarate 5-dioxygenase 2)
- PTPRG (protein tyrosine phosphatase receptor type G)
- JAM2 (junctional adhesion molecule 2)
- CD109 (CD109 molecule)
- THBS1 (thrombospondin 1)
- VWF (von Willebrand factor)
- ESM1 (endothelial cell specific molecule 1)
- HHIP (hedgehog interacting protein)
- FN1 (fibronectin 1)
- ITGAV (integrin subunit alpha V)
- ZNF71 (zinc finger protein 71)
- ANXA2 (annexin A2)
- P4HA3 (prolyl 4-hydroxylase subunit alpha 3)
- CHST2 (carbohydrate sulfotransferase 2)
- TNFAIP2 (TNF alpha induced protein 2)
- EIF3M (eukaryotic translation initiation factor 3 subunit M)
